phospholipase C-activating G protein-coupled acetylcholine receptor signaling pathway
Gallus gallus, Gene Ontology annotations

A phospholipase C-activating G protein-coupled receptor signaling pathway initiated by acetylcholine binding to its receptor on the surface of a target cell, and ending with the regulation of a downstream cellular process, e.g. transcription.

Identifier: GO:0007207
Synonyms: activation of phospholipase C activity by muscarinic acetylcholine receptor signalling pathway; muscarinic receptor signaling pathway via activation of PLC; phospholipase C-activating G-protein coupled acetylcholine receptor signaling pathway
Parent terms: is a phospholipase C-activating G protein-coupled receptor signaling pathway; is a G protein-coupled acetylcholine receptor signaling pathway
Aspect: biological process
Evidence codes: IEA electronic annotation

Genes annotated directly: involved in, IEA (4):
- CHRM3 (cholinergic receptor muscarinic 3)
- ITPR1 (inositol 1,4,5-trisphosphate receptor type 1)
- PLCB1 (phospholipase C beta 1)
- PRKCB (protein kinase C beta)
